# cdk16

Organism: Danio rerio
Source: FishEnrichr library GO Biological Process 2018
Set type: genes annotated to a Gene Ontology biological process

Genes (46):
- wnk4b (WNK lysine deficient protein kinase 4b)
- prpf4ba (pre-mRNA processing factor 4Ba)
- ilk (integrin linked kinase)
- rbks (ribokinase)
- cdk20 (cyclin dependent kinase 20)
- phkb (phosphorylase kinase, beta)
- vegfab (vascular endothelial growth factor Ab)
- tp53rk (TP53 regulating kinase)
- pink1 (PTEN induced kinase 1)
- hunk (hormonally up-regulated Neu-associated kinase)
- pik3c3 (phosphatidylinositol 3-kinase, catalytic subunit type 3)
- aak1b (AP2 associated kinase 1b)
- cdk21 (cyclin-dependent kinase 21)
- prpf4bb (pre-mRNA processing factor 4Bb)
- cdk14 (cyclin dependent kinase 14)
- camk2a (calcium/calmodulin dependent protein kinase II alpha)
- cdkl5 (cyclin dependent kinase like 5)
- snrka (SNF related kinase a)
- si:ch211-255p10
- wnt11 (wingless-type MMTV integration site family, member 11)
- acvr1l (activin A receptor, type 1 like)
- pik3r4 (phosphoinositide-3-kinase, regulatory subunit 4)
- xylb (xylulokinase homolog (H. influenzae))
- vegfaa (vascular endothelial growth factor Aa)
- cdkl1 (cyclin dependent kinase like 1 (CDC2 related kinase))
- zgc:158659 (zgc:158659)
- pomk (protein O-mannose kinase)
- stk11 (serine/threonine kinase 11)
- sik2a (salt-inducible kinase 2a)
- prkaa1 (protein kinase, AMP-activated, alpha 1 catalytic subunit)
- cdk19 (cyclin dependent kinase 19)
- si:rp71-17i16
- tollip (toll interacting protein)
- snrkb (SNF related kinase b)
- cdk15 (cyclin dependent kinase 15)
- gnptab (N-acetylglucosamine-1-phosphate transferase subunits alpha and beta)
- brsk2a (BR serine/threonine kinase 2a)
- aak1a (AP2 associated kinase 1a)
- sik2b (salt-inducible kinase 2b)
- glyctk (glycerate kinase)
- phka2 (phosphorylase kinase, alpha 2 (liver))
- gk5 (glycerol kinase 5)
- cdk11b (cyclin dependent kinase 11B)
- brsk2b (BR serine/threonine kinase 2b)
- wnk2 (WNK lysine deficient protein kinase 2)
- tssk6 (testis-specific serine kinase 6)
